Organism: Gallus gallus
Source: Gene Ontology annotations
Aspect: biological process
Evidence codes: IEA electronic annotation

Genes annotated directly (3):
- EXOSC3 (exosome component 3): involved in, IEA
- EXOSC5 (exosome component 5): involved in, IEA
- EXOSC6 (exosome component 6): involved in, IEA

Further genes annotated to more specific terms (2):
AICDA, CDADC1

GO term: DNA deamination
The removal of an amino group from a nucleotide base in DNA. An example is the deamination of cytosine to produce uracil.
Identifier: GO:0045006
Parent terms: is a DNA modification
Child terms with annotated genes: DNA cytosine deamination (2)
